Organism: Homo sapiens
Source: miEAA, miRPathDB GO Biological process mature

microRNAs (2):
- hsa-miR-193b-3p
- hsa-miR-192-5p

microRNA set: interstrand cross-link repair
